Transcription factor: Zfp719 (zinc finger protein 719)
Species: Mus musculus
Database: DoRothEA, low-confidence levels D and E
Confidence scale: A (highest, curated) to E (lowest, predicted from motifs or co-expression)

Confidence E, positive mode of regulation (919):
Nfyc, Slc27a3, Mycbpap, Slc22a17, Trp53i13, Serp2, Clk3, Osgepl1, Arhgef25, Zfp467, Chlsn, Pigq, Rnaseh2c, Abcb9, Pde12, Zfp512, Azin2, Vamp2, Rrp15, Mapk1ip1l, 2310033P09Rik, Evl, Parp16, Rarres2, Ccdc61,
Lrrc37a, Cbfa2t2, Dyrk1b, Tmem25, Arl3, Hnrnph2, Shfl, Fuz, Npr2, Mmp11, Nfkbil1, Ppp1r3e, Eeig1, Mtmr11, Zfp444, Slc26a11, Fam177a, Ctbp1, Dema1, Pak4, Tapbpl, Zfp428, Tubg2, Hemk1, Tmem175,
Ppp2r5d, Syp, Rnf44, Tmem205, Prrt1, Larp4, Mxd4, Psd, Atp6v1g2, Adamts13, Rad52, Kdm8, Snph, Zfp316, Ccdc28a, Tfeb, Zfp248, Dgkz, Zmym3, Naaladl1, Acap3, Bysl, Ypel3, Tmem107, Sat2,
Tcea2, Zfp688, Ppp1r37, Sirt5, Sigirr, Unk, Cpeb1, Pinlyp, Ndrg3, Ccdc102a, Pnpla7, Coq8b, Tmem74b, Paxx, Galt, Dtx3, Cby1, Cdan1, Rgs11, Rbm4b, Klhdc3, Cep131, Hmg20b, Ints11, Ran,
Plaa, B4gat1, Tmem143, Dnajb2, Zbtb48, Cul7, Traf1, Eva1b, Naa50, Vkorc1, Strap, Crip3, Ldoc1, Acss1, Dnajc3, Yjefn3, Cplane2, Nbeal2, Zglp1, Trank1, Mmp23, Gas6, Spin2f, Rad9a, Ppm1m,
Tbc1d10c, Pcbp4, Hdac6, Uqcc1, Dnajc4, Stambpl1, Kcnc4, Rftn2, Vps37d, Chst12, Nr1h3, Rarg, Fam89b, Rnf208, Mzt2, Fbxl15, Zfp13, Map4k2, Thap2, Ccdc154, Btbd2, Gpr137, Acot8, P4htm, Myo15a,
Iqsec2, Me3, Cnnm2, 4933405L10Rik, Cyp27a1, Il11ra2, 2310011J03Rik, Nars1, Fdx2, Snrpn, Trip12, Zfy1, Amd2, Tsks, Them6, Iars1, Rex1bd, Gusb, Map3k10, Lrrc75b, Dnal4, Pnma8b, Lrp3, Mpnd, Cdk10,
Ccdc30, Zfp182, Ly6g5c, Tab1, Ehmt2, Zfp691, Ypel4, Cdpf1, Lrrc27, Zc4h2, Il11ra1, Chuk, Disp1, Kctd7, Ssty2, Mri1, Gsdmd, Rusc1, Zfp90, Txlnb, Bend5, Tsnaxip1, Xkr4, Ltbp3, Tnfsf12,
Rcor2, Tmem8b, Engase, Gpatch4, Mapk1ip1, Creld1, Tsc22d4, Cyp4a31, Mettl25b, Psmd14, Nhlrc4, Mta3, Mamstr, Oprl1, Atxn7l2, Ocel1, Actr2, Grtp1, Lrsam1, Dut, Rinl, Dalrd3, Fam53b, Poll, Commd7,
Utp15, Ccdc159, Vamp1, Pbxip1, Rnaset2b, Iffo1, Ccdc88b, Tmem240, Hsd17b1, Card19, Echdc2, Usp20, Hcfc1r1, Calm3, Serpinb8, Ltb, Srd5a1, Slc41a3, Ghdc, Dhx58, Gjc2, Sptbn4, Nop53, Zfyve21, Bmp4,
Smim8, Bricd5, Abhd1, Fam117a, Irf4, Tspoap1, Anks3, Stk36, Syngr1, Apba3, Haao, Pla2g6, Ptch2, Med22, Sema6c, Tmem121, Thap3, Tmem80, Trim65, Stx12, Zfp511, AI837181, Zfp341, Zfp771, Arap1,
Nup98, Peg12, Mrps26, Hspa1a, Capn10, Ptrh2, Parp10, C1qtnf6, Dhrs1, Smyd5, Ankrd16, Khk, Abca2, Lmf2, Coq10b, Adam33, Gtpbp4, Pmm2, 6430571L13Rik, Mob2, Tjap1, Sugp1, Ano8, Stkld1, Actr3,
Hspa9, Xrn2, Prkar1b, Nudt2, Efs, Zfp768, Cldn15, Trappc2l, Cd27, Slc5a2, Ctps2, Orai3, Rpusd3, Xpo5, Psma3, Lman2l, Ankrd13d, Cers4, Hsf4, Bola1, Tecr, Prmt2, Ppp1r3g, Map2k5, Maged2,
Acd, Cuta, Enkd1, Psme4, Ino80e, Stmn3, Patz1, Lrfn1, Mfsd1, Lin7b, Copa, Txnrd1, Hat1, Xrcc1, Stat3, Tmem221, Cyb561a3, Igsf8, Kifc2, Ccnyl1, Psmd11, Oaz2, Ptov1, Psmc1, Zfp414,
Cyp4a10, Tk2, Pgap2, Cep89, Opn1sw, Lamtor4, Zscan26, Gabbr1, Stk25, Prrt2, Zmynd10, Mospd3, Phldb3, Rhbdl1, Sergef, Rasgrp2, Plpp7, Gfer, Tedc1, Izumo4, Tsr1, Hdac11, Zcwpw1, Hif1a, Nat14,
Ift172, Msantd2, Stk11, Pitpna, Csnk1a1, Lrrc59, Phf19, Mib2, Rnaseh1, Atp1a1, Cdk18, Cnnm3, Pop5, 2610028H24Rik, Unc13d, Sh3glb2, Adck5, Wdr43, Smarcal1, Fndc11, Bcl7a, Gal3st1, Itga2b, Clstn1, Gpr162,
Stard3, Banp, P2rx7, Qrich2, Krabd3, Cpt1c, Prkcsh, Man2b2, Fbf1, 1700030K09Rik, Ap4m1, Pdzd4, Gbe1, Prmt7, Mast3, Ogg1, Spin2d, Dmpk, Mast1, Sgsm3, Shf, Hyi, Slc31a1, Dnttip2, Sh2b1,
Egfl7, Cxxc1, Misp3, Chchd6, Ssbp4, Nip7, Nubp2, Frs3, Crip1, Mcrip1, Slc12a9, Gpsm1, Cdk5rap3, Slc68a1, Arfgap3, Fam98c, Tmem63a, Prxl2b, Tradd, Nicn1, Repin1, Arl2, Cct6a, Smo, Rab3a,
Ell2, Pidd1, Ppp1r3f, Ribc1, Setdb2, Mtfr1l, Ddah2, Npdc1, Cdk20, Lyl1, Cnpy3, Cmtm5, Mex3b, Xkr8, Srpra, Mill1, Slc27a1, Zfhx2, Hmgn3, Mef2b, Rsad1, Prcd, Tmem39b, 6820408C15Rik, Myo15b,
Traip, Gars1, Fbxo17, 1700003E16Rik, Tbcd, Phpt1, Josd2, Fam177a2, Asprv1, Xylt2, Dcst2, Psme3, Saxo2, Bscl2, Snrnp70, Slc35e2, Ap2a2, Fam228b, Tbkbp1, Rab37, Rab5a, Plekhh3, Ucn, Smpd3, Dffb,
Slc25a42, Wdr27, Borcs6, Odad1, Pspn, Hoxa4, Zfp692, Mroh6, Dok4, Lrrc20, Dmap1, Sox12, Nelfb, Six5, Czib, Pno1, Arvcf, Mettl26, Brat1, Stk32c, Uckl1, Dcp1b, Armc7, Pias4, Rnf215,
Unc119, Ephx2, Ankzf1, Thap7, Cc2d1a, Eno2, Clec11a, Ing4, Acox2, Brf1, Pogz, Nrip2, Uba7, Tmem42, Sirt4, Cracr2b, Baiap3, Aaas, Tbx19, Cbln3, Timm23, Zfy2, Sirt2, Tle5, Epor,
Pomt1, Haus4, Slc7a1, Rwdd3, Gspt1, Inf2, Nucleolin, Cyp4a32, Ptdss2, Snupn, Seh1l, Ip6k2, Spin2g, Kmt5c, Tmem218, Mmp15, Nt5m, Mrpl41, Lztr1, Mzf1, Cops7b, Madcam1, Srp72, Abhd8, Pex6,
Haghl, Piwil4, Acrbp, Ccdc78, Hexd, Rp9, Tmem129, Commd3, Tmem91, Numa1, Itpkb, Ccdc47, Sufu, Ccdc120, Rab40b, Ccdc136, Usf2, Slc46a1, Tbx6, Nprl2, Prelid3a, Ankrd23, Lpcat4, Hvcn1, Robo3,
Ankrd53, Zfp358, Hspa1b, Mrpl43, Cog7, Plcd1, 3110040N11Rik, Ajm1, Trim45, Mief2, Hemk2, Lrrc51, Selenoi, Lrrc23, Cep250, Cdip1, Crispld2, Atp2a2, Mettl21a, Bcat2, Zfp78, Hs1bp3, Itgae, Mapk3, Septin1,
Tbc1d17, Sema4f, Etf1, Kyat1, Abhd14b, Ppp2ca, Rras, Klhl33, Lsm12, Dcakd, Gkap1, Cyhr1, Skida1, Ezh1, Igip, Pagr1b, Ctsf, Zfp2, Dnali1, Amd1, Madd, Arcn1, Rfxank, Mrpl48, Zfp14,
Isyna1, Rbck1, Nudt17, Osbpl7, Lcat, Vrk3, Tmem116, Fbxo46, Abhd14a, Bzw1, Tmem219, Vegfb, Fcsk, Arhgef33, Iqsec1, Arhgap33, Pan2, Mindy4, Agfg1, Smyd3, 4931414P19Rik, Nme3, Yars1, Zfp385c, Dnase1l2,
Khdc1b, Bcl7c, Atp13a3, Cygb, Tceanc, Spatc1l, Kat2a, Eda, Metrn, Khdc1c, Trappc5, Atf6, Rnf220, Dgcr6, Wdr59, Zfp524, Gnl2, Usp21, Prpsap1, Prr14, Ilf2, E2f3, Hdhd3, Ppox, Pld6,
Cln3, Ift27, Catspere1, Klc4, Psmd7, Sirt3, Ap4b1, Morn4, Fbxo15, Thyn1, Nynrin, Atp5if1, Bzw2, Recql5, Gdpd3, Hnrnpr, Htra2, Mill2, Gclm, Inpp5e, Creb3l4, Ggt7, Pcsk4, Mus81, Dglucy,
Thbs3, Tbc1d13, Gal3st4, Spag8, Flt3l, Cuedc2, Napsa, Pced1a, Sec23ip, Cand2, Paox, Stx16, Ccm2, Specc1l, Dnase1, Pacs2, Swi5, Pdzd7, Mcfd2, Crocc, Hexim2, Llgl1, Cdh24, Tmem161a, Tmem185a,
Men1, Niban3, Flrt1, Rhpn1, Lrrc45, Fgf17, Pyroxd2, Fcgrt, Usp40, Ssh3, Endov, Akip1, Klhl22, Irf3, Inppl1, Pygo2, Fkbp8, Myh7b, Proca1, Prrt3, Tmco4, Frat1, Cbx7, Atg16l2, Hdac10,
Nolc1, Neil1, Urb2, Ttll3, Tbck, Spout1, Vps26b, Haus2, Ints3, Nthl1, Pheta1, Nampt, Rnaset2a, Spef1, Ankrd13b, Apbb3, Map2k1, Ccdc74a, Trim3, Selenow, Crmp1, Klhdc9, Bcs1l, Klkb1, Ppp4r1,
Tmie, Pced1b, Miip, Tmem94, Spaca9, Amt, Rem1, Ddx21, Acbd4, Cdv3, Dvl2, Tnk2, Zfp575, Ubac1, Scrn2, Marchf9, Fn3k, Pih1d1, Cct2, Trmt6, Babam1, Rccd1, Ssty1, Snapc2, Ccdc24,
Rnaseh2a, Tmem9, Nxnl2, Uqcc6, Ankrd39, Tmem79, Zfyve19, Traf2, Rogdi, Gck, Zfp637, Rfng, Abtb1, Cnpy4, Mypop, Fancg, Khdc1a, Dennd6b, Prx, Tnfrsf25, Hinfp, Eif4g1, Rbm3, Aip, Lig1,
Ap1g2, Mamdc4, Fzr1, Spata33, Pagr1a, Mllt6, Gfm1, Psmd12, Prkrip1, Sec24a, Hcn3, Ccs, BC034090, Rab40c, Clint1, Chd3, Aagab, Slc27a5, Gng7, Zfp523, Tmcc2, Hirip3, Rad54b, Slc26a6, Tfap4,
Galm, Sharpin, Cog4, Tfrc, Snorc, Spin2e, Ppp2r3d, Gpr108, Lime1, Rgl2, Nmnat3, Eif2d, Coq4, Cdipt, Lrrc14, Ranbp10, Ubqln1, Taz, 2310061I04Rik, Mks1, C030006K11Rik, Mtarc2, Eif3a, Pxmp4, Adamts10,
Dbp, Mpi, Agap3, Utp4, Vill, Vps28, Zfp362, Cchcr1, Llgl2, Cyp4a30b, Tmem106c, Ciz1, Nyap1, Nisch, Fbxo24, Thra, Ppcdc, Pip4k2b, Tmed2
